Organism: Macaca mulatta
Source: Gene Ontology annotations
Aspect: biological process
Evidence codes: IEA electronic annotation

Genes annotated directly (2):
- TENT4A (terminal nucleotidyltransferase 4A): involved in, IEA
- TOB1 (transducer of ERBB2, 1): involved in, IEA

GO term: negative regulation of nuclear-transcribed mRNA poly(A) tail shortening
Any process that decreases the frequency, rate or extent of poly(A) tail shortening of a nuclear-transcribed mRNA. Poly(A) tail shortening is the decrease in length of the poly(A) tail of an mRNA from full length to an oligo(A) length.
Identifier: GO:0060212
Parent terms: is a regulation of nuclear-transcribed mRNA poly(A) tail shortening; is a negative regulation of nuclear-transcribed mRNA catabolic process, deadenylation-dependent decay
Regulates: negatively regulates nuclear-transcribed mRNA poly(A) tail shortening
